Disease: Exanthema
Species: Homo sapiens
Database: DisGeNET, curated associations
UMLS: C0015230
Class: Sign or Symptom

Associated genes (4):
- HLA-B (major histocompatibility complex, class I, B): score 0.40; CTD; 1 papers
- MVK (mevalonate kinase): score 0.40; CTD; 1 papers
- C1QA (complement C1q A chain): score 0.31; CTD; 1 papers
- IL1RN (interleukin 1 receptor antagonist): score 0.30; CTD; 1 papers
